# salivary gland development

Organism: Rattus norvegicus
Source: Gene Ontology annotations
Aspect: biological process
Evidence codes: IEA electronic annotation; IEP expression pattern; ISO sequence orthology

The process whose specific outcome is the progression of the salivary gland over time, from its formation to the mature structure. Salivary glands include any of the saliva-secreting exocrine glands of the oral cavity.

Genes annotated directly (7):
- Ascl3 (achaete-scute family bHLH transcription factor 3): involved in, IEA; ISO
- Cst3 (cystatin C): involved in, IEP PMID:10075146; IEA
- Cyss (cystatin S): involved in, IEP PMID:10075146; IEA
- Fgf10 (fibroblast growth factor 10): involved in, IEA; ISO
- Muc19 (mucin 19, oligomeric): acts upstream of or within, ISO
- Nkx3-1 (NK3 homeobox 1): acts upstream of or within, ISO
- Tfcp2l1 (transcription factor CP2-like 1): acts upstream of or within, ISO

Genes annotated directly: involved in, IEA (8):
Cst13, Cstl1, Cst7, Cst11, Cst5, Cst8, Cst6, Cyssl1

Further genes annotated to more specific terms (35):
Bmp7 Cdc42 Cdh1 Clcn2 Ctnnd1 Dag1 Eda Edar Egfr Esrp1 Esrp2 Fgf7 Fgf8 Fgfr1 Fgfr2 Il6 Lama1 Lama5 Nfib Nrp1 Pax6 Pdgfb Plxna1 Plxnd1 Polb
Sema3a Sema3c Shh Tgfb1 Tgfb2 Tgfb3 Tgm2 Tnf Twsg1 Xbp1

Identifier: GO:0007431
Parent terms: is a gland development; part of exocrine system development
Child terms with annotated genes: salivary gland morphogenesis (35); cell differentiation involved in salivary gland development (5)
